Organism: Homo sapiens
Source: miEAA, miRBase Seed family mature

microRNAs (1):
hsa-miR-431-5p

microRNA set: GUCUUGC
